Organism: Drosophila melanogaster
Source: Gene Ontology annotations
Aspect: biological process
Evidence codes: IMP mutant phenotype

Genes annotated directly (3):
- Rok (Rho kinase): involved in, IMP PMID:12105185
- Cp190 (Centrosomal protein 190kD): involved in, IMP PMID:16051175
- sqh (spaghetti squash): involved in, IMP PMID:14657248

GO term: nuclear axial expansion
The stepwise asymmetric spreading out of nuclei internally along the anterior-posterior axis of the developing insect embryo during mitotic cycles 4 to 6. This movement leads to the distribution of nuclei in a hollow ellipsoid underlying the cortex.
Identifier: GO:0035191
Synonyms: nuclear distribution along anterior-posterior axis; nucleus distribution along anterior-posterior axis
Parent terms: is a syncytial nuclear migration
